Breast_Harvell_25genes
Homo sapiens, GeneSigDB

TABLE 3. In vivo E-regulated genes that cocluster with ER  in clinical samples NC  Genes that did not change in a statistically significant manner and changed less than 1.3-fold. a Gene that was changing in a statistically significant manner but changed less than 1.3-fold.

Tissue: Breast
Study organism: Human
Platform: affy_U133A
Source paper: PMID 16239301, Table31

Genes (23):
ADCY9, ANXA9, AP1G1, AR, ASAH1, BNIP3, CA12, CCNG2, CXCR4, CYP1B1, ESR1, FUT4, INPP4B, IRS1, KCNN4, KDM3A, KIF13B, LMO4, SCAMP1, SLPI, TM4SF1, UGCG, VAV3
